Organism: Mus musculus
Source: miEAA, NPInter mature

microRNAs (8):
- mmu-miR-6382
- mmu-miR-6349
- mmu-miR-762
- mmu-miR-141-3p
- mmu-miR-124-3p
- mmu-miR-200a-3p
- mmu-miR-1a-3p
- mmu-miR-206-3p

microRNA set: Epha2
